Organism: Homo sapiens
Source: Harmonizome dataset PFOCR Pathway Figure Associations 2024
Set type: pathway
Association: protein-pathway associations extracted from figures in published literature
Measurement: association by literature curation

Genes (26):
AR, AURKA, CD47, EZH2, IRAK1, IRAK2, IRAK3, IRAK4, IRF3, IRF7, KLK3, MYC, MYCN, MYD88, SOX2, TBK1, TLR1, TLR10, TLR2, TLR3, TLR4, TLR6, TLR7, TLR8, TLR9,
TRAF6

Gene list: PMC10296711__F10
Molecular Basis and Clinical Consequences of Chronic Inflammation in Prostatic Diseases: Prostatitis, Benign Prostatic Hyperplasia, and Prostate Cancer (Pathway Figure Optical Character Recognition, )
Study: PMC10296711
Link: https://pfocr.wikipathways.org/figures/PMC10296711__F10.html
